KATOIII
Homo sapiens, Harmonizome dataset Sanger Dependency Map Cancer Cell Line Proteomics

Link: https://cellmodelpassports.sanger.ac.uk/passports/SIDM00687
Set type: cell line
Association: gene-cell line associations by differential expression of genes across cell lines
Measurement: protein expression by mass spectrometry

Higher abundance (99):
METTL16, TTYH3, RNF169, SYMPK, MGST3, FGFR2, KLC2, LLGL2, LLPH, TRAF2, GMDS, UNC119B, MTFP1, SURF2, DDX6, MYO15A, EIF1AD, POLR2D, PLEKHO1, RPUSD3, SRMS, ECT2, AP1G1, RBBP6, TMEM238,
TAF7, DERL1, ATP8B1, MAP2K3, TMEM33, MTERF3, ARHGAP12, PPCS, VTN, YTHDC1, RPS15, CSNK1D, FANCA, PREP, EFR3A, C1orf116, HIP1, SEC61A1, TAS2R13, TERF2, AGAP3, HECTD3, ADAP1, SCAF11, RALBP1,
PLS1, PHC2, TNPO2, URB1, HSP90AB3P, PALM3, RABGAP1L, MRPS24, MTG2, STK24, KIF20B, PABPC1L, MED20, CTDP1, RPP38, TUSC2, KCTD1, DNAJC30, WWP2, SIGMAR1, ATG5, ATPAF2, CAPN5, COASY, CTBP2,
HELZ, TBC1D1, PLIN2, JMJD6, RWDD1, RAB33B, BLMH, RPRD1A, SCFD2, NEO1, SZRD1, MAPKAPK5, PCLO, POP7, KIDINS220, UQCC3, SMAD4, DNHD1, RECQL5, ACSS2, DHX36, PCYT2, YIPF6, GEMIN4

Lower abundance (100):
ACIN1 ADAR AHCTF1 ATOX1 BET1 BPGM BRD8 CHTOP CRACR2B CWF19L2 DAXX DAZAP1 DCBLD2 DPF2 ELAVL1 FH FKBP8 FRRS1 FUS GRPEL2 GSTZ1 HNRNPA3 HNRNPC HNRNPD HNRNPDL
HNRNPL HNRNPLL HNRNPM HNRNPR HNRNPU IGF2BP3 ILF3 IWS1 LAMC1 LDHB LOC105375484 LOC105375686 LOC646626 MATR3 MCM10 MED19 MRPL20 MRPS6 MRPS9 NAF1 NCSTN NIPBL NME7 NOP10 NUP35
NUP62 NUP98 OS9 PADI2 PCF11 PCMT1 PHF3 PLEKHG3 POLR1A POLR2L PPAN PPP1R9B PPP2R5C PPP4R2 PTBP2 RAP1A RRP1B SDHB SERINC1 SF3A3 SF3B5 SFPQ SGPL1 SIDT1 SLC12A7
SLC29A1 SMCHD1 SMYD5 SNRPD3 SNRPF SON SRRM1 STARD9 TARDBP TICRR TIMM8A TOMM20 TPR TRIM47 UBE2G2 UBXN4 USF1 USP28 USP37 USP47 VDAC2 YBEY YEATS2 YRDC ZFP36L1
